Organism: Homo sapiens
Source: Probes & Drugs

Targets (4):
- AVPR1A (arginine vasopressin receptor 1A): antagonist; biochemical pActivity 8.4; cellular pActivity 9.2
- AVPR1B (arginine vasopressin receptor 1B): antagonist; biochemical pActivity 6.4
- AVPR2 (arginine vasopressin receptor 2): antagonist; biochemical pActivity 5.75
- OXTR (oxytocin receptor): antagonist; biochemical pActivity 6.8; cellular pActivity 7.23; drug target

Compound: ATOSIBAN
